Organism: Homo sapiens
Source: Enrichr library Cancer Cell Line Encyclopedia
Set type: genes highly expressed in a cancer cell line relative to other lines
Resource: https://portals.broadinstitute.org/ccle/home

Genes (235):
CD247, EOMES, KRT2, TRAV8-6, RETN, TRAC, GNLY, FCER1G, TRAT1, AHI1-DT, TBC1D10C, ITGAL, AKAP5, UNC45B, CD200R1, SLC35G3, DNAJC5B, LOC154872, UBAC2-AS1, SRF, TEX44, PVRIG, KRTAP13-1, LAT, LOC100507043,
GZMM, IL2RB, ARHGAP19-SLIT1, IFNG, KIR3DL1, GNGT2, LPAL2, MATN4, LOC100507513, CALHM6, CCR3, SIRPG, LOC100329135, LAG3, KIF25-AS1, GPR68, HORMAD2, SAMD10, TTTY11, SV2B, SH2D1A, NDST2, FMO3, CTSW, DENND1B,
FAM163A, DNAAF8, IPCEF1, ZC3HAV1L, LRIT1, LOC100507492, C20orf204, IKBKE, ANKRD55, CSF2RB, OBSCN, DENND1C, TFEC, CIMAP2, IL10, SPATA12, ZAP70, CCL5, GIMAP6, C1orf162, RGS1, TNFRSF8, GP5, ITM2A, GHRL,
GVINP1, TRAF1, GPR55, TNFSF8, P2RY10, PPP1R16B, SEPTIN1, KIR2DS4, GPT, LOC100507525, AKAP3, KIR2DL3, MMP9, LOC100507109, CCR2, GPR183, BIN2, CRACR2A, GZMA, CD96, PAK3, THEMIS, ARHGAP9, SP140, GPR132,
KCNMB1, ACSBG2, IL2, ATP8B4, KRT86, TRAV13-2, GZMK, CCR8, KIR3DL2, ASB2, NPAS4, GBP5, SIM1, MATK, TRAV12-3, KIR2DL4, ICOS, TRPC3, XCL1, RGL4, WAS, ABCD2, LST1, TRBC2, HPGDS,
CD3E, CXCR3, DOK2, ADGRF3, HTR2B, CD3D, UNC13C, HCST, GPR171, C1QTNF7, SVOPL, PTGDR2, UBASH3A, GPR174, LOC100128374, ZBTB16, IL18RAP, LOC339807, LCK, RLN1, PTPRCAP, LOC285819, CCDC141, LDHAL6B, LOC100507143,
COX10, PRKCE, C9ORF38, LTB, STX11, CYTH4, OXNAD1, IL16, CXCL10, CPA5, CXXC1P1, SOAT2, GLB1L3, ENTPD1, NCR3, STRA6, FAM162B, PKD2L2, FAM124B, SLIT1, CD6, TRAF3IP3, MAGEB1, SLC9C2, ZSCAN23,
RAD51D, LINC00226, KIR2DL1, AHI1, GIMAP7, LAIR2, CAMK4, TRAV17, CHRNA6, LOC728175, MSANTD1, TRAV20, TESPA1, ATP8A2, LOC728606, GPR65, GPR15, PYHIN1, MIOX, NKG7, BCORP1, LRRN3, HIC1, OLIG3, TMIGD2,
PRF1, MIR4500HG, DYRK3, SPOCK2, ARHGAP10, FCAMR, CRYBB2, WT1-AS, CD3G, ACSL6, LDLRAD4, CYSLTR1, TNFSF14, IGSF22, KLRB1, ABI3, OGN, ITK, JAML, NCR2, BTG4, MYO1F, SH2D3C, PDE7B, SPATA9,
FASLG, CRTAM, JAKMIP1, ACTG2, P2RY14, CLECL1, CCR7, IGKC, SEMA4D, SLA2

Gene set: HUT78 HAEMATOPOIETIC AND LYMPHOID TISSUE
